Disease: retinitis pigmentosa 97
Species: Xenopus tropicalis
Database: Alliance of Genome Resources disease annotations
Description: A retinitis pigmentosa characterized by onset of night blindness and visual field defects in the first decade of life, with later onset of reduced visual acuity that has material basis in heterozygous mutation in the VWA8 gene on chromosome 13q14.
Identifier: DOID:0061110
Synonyms: RP97
Parent terms: is a autosomal dominant disease; is a retinitis pigmentosa
Evidence codes: IEA electronic annotation

Associated genes (1):
- vwa8 (von Willebrand factor A domain containing 8): implicated via orthology, IEA based on VWA8 (Hsa)
